# negative regulation of translational initiation

Organism: Caenorhabditis elegans
Source: Gene Ontology annotations
Aspect: biological process
Evidence codes: IBA biological aspect of ancestor; IC inferred by curator; IGI genetic interaction

Any process that stops, prevents, or reduces the frequency, rate or extent of translational initiation.

Genes annotated directly (4):
- pek-1 (Eukaryotic translation initiation factor 2-alpha kinase pek-1): involved in, IC PMID:10677345
- gyf-1 (GYF domain-containing protein gyf-1): involved in, IBA
- ain-1 (ALG-1 INteracting protein): involved in, IGI with ain-2 PMID:19131968
- ain-2 (ALG-1): involved in, IGI with ain-1 PMID:19131968

Further genes annotated to more specific terms (2):
- gcn-2 (Eukaryotic translation initiation factor 2-alpha kinase gcn-2)
- zyg-1 (putative serine/threonine-protein kinase zyg-1)

Identifier: GO:0045947
Synonyms: down regulation of translational initiation; down-regulation of translational initiation; downregulation of translational initiation
Parent terms: is a regulation of translational initiation; is a negative regulation of translation
Regulates: negatively regulates translational initiation
Child terms with annotated genes: negative regulation of translational initiation in response to stress (2)
